# Toll Like Receptor 5 (TLR5) Cascade

Organism: Homo sapiens
Source: Harmonizome dataset Reactome Pathways 2024
Set type: pathway
Association: protein-pathway associations from curated pathways
Measurement: association by literature curation

Genes (96):
VRK3, PELI3, MAPK10, MAP2K1, MAPK14, NOD2, DUSP4, MAPK9, NKIRAS1, USP18, USP14, CHUK, NFKB1, UBA52, FBXW11, S100B, PPP2R1A, MAPK1, TNIP2, NKIRAS2, MAPK7, MAP2K7, MAP2K6, NLRC5, N4BP1,
RIPK2, CASP8, NFKBIB, IRAK4, IKBKB, MAP3K8, DUSP3, TRAF6, DUSP6, NOD1, PPP2CB, TRAF2, UBE2V1, TAB3, IRAK2, LRRC14, TLR10, CREB1, NFKBIA, MEF2C, ECSIT, HMGB1, ELK1, TAB2, MAP3K7,
NLRX1, MAPK11, JUN, MYD88, RPS6KA3, APP, MAPKAPK2, BTRC, PELI1, MAPKAPK3, ALPK1, IKBKG, PELI2, ATF2, UBB, SKP1, RPS6KA1, UBC, ATF1, RPS6KA2, IRAK1, MEF2A, MAP2K3, RPS27A, MAP3K1,
S100A12, UBE2N, RPS6KA5, RELA, TLR5, TAB1, TIFA, MAPK3, MAP2K4, PPP2R5D, SAA1, TP53, FOS, AGER, MAPK8, PPP2CA, PPP2R1B, NFKB2, DUSP7, CUL1, IKBIP

Link: https://reactome.org/PathwayBrowser/#/R-HSA-168176
